Organism: Mus musculus
Source: Gene Ontology annotations
Aspect: biological process
Evidence codes: IBA biological aspect of ancestor; IDA direct assay; IEA electronic annotation; ISO sequence orthology; ISS sequence or structural similarity

Genes annotated directly (7):
- Emg1 (EMG1 N1-specific pseudouridine methyltransferase): involved in, IEA; IBA; ISO
- Fdxacb1 (ferredoxin-fold anticodon binding domain containing 1): involved in, IEA; IBA
- Mettl15 (methyltransferase like 15): involved in, IBA; IEA
- Nop2 (NOP2 nucleolar protein): involved in, IBA
- Nsun5 (NOL1/NOP2/Sun domain family, member 5): involved in, IDA PMID:31722427; IBA; IEA
- Nsun6 (NOL1/NOP2/Sun domain family member 6): involved in, IBA
- Spout1 (SPOUT domain containing methyltransferase 1): involved in, ISS; IEA; ISO

Further genes annotated to more specific terms (2):
Bud23 Trmt112

GO term: rRNA base methylation
The addition of a methyl group to an atom in the nucleoside base portion of a nucleotide residue in an rRNA molecule.
Identifier: GO:0070475
Parent terms: is a rRNA methylation
Child terms with annotated genes: rRNA (guanine-N7)-methylation (2)
